Phenotype: Head-banging
Species: Homo sapiens
Database: Human Phenotype Ontology gene annotations
Description: Habitual striking of one's own head against a surface such as a mattress or wall of a crib.
Identifier: HP:0012168
Parent terms: is a Self-injurious behavior; is a Stereotypic movements of face and head

Genes with this phenotype in their diseases (15):
- DPAGT1 (dolichyl-phosphate N-acetylglucosaminephosphotransferase 1): DPAGT1-CDG (ORPHA:86309, very rare)
- EIF4A2 (eukaryotic translation initiation factor 4A2): neurodevelopmental disorder with hypotonia and speech delay, with or without seizures (OMIM:620455, 1/1)
- FEM1B (fem-1 homolog B): neurodevelopmental disorder with behavioral, ear, and skeletal abnormalities (OMIM:621263, 1/4)
- IKZF2 (IKAROS family zinc finger 2): ICHAD syndrome (OMIM:621234, 1/1)
- KAT5 (lysine acetyltransferase 5): neurodevelopmental disorder with dysmorphic facies, sleep disturbance, and brain abnormalities (OMIM:619103, 1/3)
- MAPK1 (mitogen-activated protein kinase 1): Noonan syndrome 13 (OMIM:619087, 1/7)
- PIGF (phosphatidylinositol glycan anchor biosynthesis class F): onychodystrophy, osteodystrophy, impaired intellectual development, and seizures syndrome (OMIM:619356, 1/2)
- RAI1 (retinoic acid induced 1): Smith-Magenis syndrome (OMIM:182290, 1/2)
- RERE (arginine-glutamic acid dipeptide repeats): neurodevelopmental disorder with or without anomalies of the brain, eye, or heart (OMIM:616975, 1/10)
- RNU5B-1 (RNA, U5B small nuclear 1): neurodevelopmental disorder with seizures and joint laxity (OMIM:621302, 1/1)
- SNRPN (small nuclear ribonucleoprotein polypeptide N): Prader-Willi syndrome due to translocation (ORPHA:177907, occasional)
- SVBP (small vasohibin binding protein): neurodevelopmental disorder with ataxia, hypotonia, and microcephaly (OMIM:618569, 1/8)
- TAOK1 (TAO kinase 1): developmental delay with or without intellectual impairment or behavioral abnormalities (OMIM:619575, 1/20)
- VPS13A (vacuolar protein sorting 13 homolog A): Choreoacanthocytosis (ORPHA:2388, occasional)
- YWHAZ (tyrosine 3-monooxygenase/tryptophan 5-monooxygenase activation protein zeta): Popov-Chang syndrome (OMIM:618428, 1/7)
